Organism: Mus musculus
Source: miEAA, NPInter mature

microRNAs (4):
mmu-miR-219a-5p mmu-miR-28a-5p mmu-miR-351-5p mmu-miR-708-5p

microRNA set: Gm11535
